Transcription factor: ZNF264 (zinc finger protein 264)
Species: Homo sapiens
Database: ChEA3 tissue library, endocrine glands
Content: genes co-expressed with the factor in samples of this tissue

Co-expressed genes (300):
BRWD1, AGO3, ZNF460, STARD9, REL, ASB3, SMG1, YAF2, SMG1P3, RICTOR, RC3H1, FRK, ZNF805, FAM241A, PEAK1, TTC28, SMG1P1, KLHL11, FBXL20, ARHGAP5, RELL1, TMEM45A, BLOC1S6, FRYL, CFAP69,
SFT2D2, PIAS2, WDPCP, MIPOL1, ARIH1, MKLN1, ZNF791, ZNF562, UBN2, SRD5A1, REV3L, INTU, RPAP2, TMEM182, FHIP1A, OMG, ZNF808, ADAM20, TYRO3P, HTN1, NOTCH2NLA, PDE12, RBM15, BDP1, RALGAPA1,
FTO, ZNF841, MGA, LCLAT1, KANSL1, KIAA1328, XRCC2, RASEF, TET2, PCDHA4, TNRC6B, DENND4C, SULT1B1, PPP1R12A, ZNF644, SMG1P5, USP37, RP11-1070B7.3, ZNF292, KCNE4, KMT2C, ZNF91, SLC30A4, RP11-665C16.1, AFG2A,
NPAT, DDHD1, ASTN2, LRRC57, ODF2L, MARK2P8, B4GALNT2, ZFYVE16, CHD9, TBC1D8B, KLRD1, MED9, KYNU, MORC3, GJA1P1, CHD2, PHB1P12, NOPCHAP1, CTDSPL2, NOTCH2, SMC5, AKAP9, SPAG9, OPHN1, ZNF394,
ETF1P2, NEDD4, FAM228B, RP11-160A9.3, ZNF519, AHR, SMAD2, GAPVD1, AC073052.1, KIAA2012, RP11-10O17.1, ZBED6, FOXO3, AC092881.1, ZNF121, KRT18P57, ATG2B, SKIL, CTD-2017C7.3, TMPPE, CFAP54, RBMS3, RP11-812I20.2, PLCG2, ZNF124,
NIPBL, CTD-2540L5.9, NBPF19, ALMS1, ZC3H11D, GREB1L, TEX35, RP11-123C21.3, ZNF543, CYP3A5, ATXN3, RP11-393I2.2, ADAMTSL3, ABCC9, FGF13, CCDC144A, FBXW7, FNDC3B, RP11-157K17.5, AC008072.1, ZNF442, TMEM14EP, ZSCAN25, ZNF776, CHD1,
RIOK3, ZNF451, INSYN2A, SMG1P4, DENND4A, AC002400.1, ZNF586, NF1, SMCHD1, SBNO1, AC011242.5, DPY19L2P2, H1-4, ZNF708, SCAF8, ZBTB11, ATP8A2P2, SHC4, GPATCH2L, GCNT7, MYLK3, IL1RAP, DYRK1A, KMT2A, TULP4,
ZNF44, LIN54, ZNF782, HELB, UBXN7, LYST, MBNL1, ZNF441, RP11-474L11.5, ZNF557, NBPF26, MTND4P32, SCAI, IRGQ, CCDC169, CTD-2522E6.4, NBPF10, TMEM33, CTC-250P20.1, ORC4, TVP23C, TFPI, RRAGD, RALGAPA1P1, RP11-274B21.1,
RP11-225N10.3, ADAM17, RAB8B, CTB-152G17.5, TVP23CP1, MTCYBP32, NUFIP2, APOL4, SBF2, RP1-168P16.3, USP53, HECA, RAPGEF6, KPNA5, AC004980.7, BIRC6, FOXN2, PCNX1, RGPD5, CEP43, DDX6, MTND5P26, HMGB3P14, RASAL2, PTAR1,
RP11-814E24.1, ZC3HAV1, ZNF609, PDHA1P1, RP11-63K6.1, NUP155, RLIM, RP11-767N6.2, KPNA6, MORC4, PAXBP1, RP4-814D15.1, CCDC122, POU2F1, AC002429.5, POTEC, TRPS1, RNF169, MTCO2P19, GARRE1, CBL, RAD17P2, PEX13, MAPK6P3, MDM4,
BRAF, RBM28, PAG1, RP11-346C16.1, MDN1, NDUFA8P1, TAS2R30, SP4, ZNF468, ZNF721, SLC19A2, ZNF407, CYSLTR1, RAD54L2, ASH1L, ZSCAN22, KAT6A, RDH16, KDM6A, RNF24, FOXK1, RP11-109N23.5, CBX5P1, RP11-210K20.6, ANKRD17,
RP11-47I22.4, FAM180A, MTRFR, RP11-950K24.2, GPN2, CTBP2P8, POLR2J2, FCF1P5, LPIN2, PER2, ZBTB10, ZNF433, METTL21AP1, DDX18P1, SON, MEF2A, MFAP3, MTATP6P19, MYSM1, PLLP, RP11-124L9.2, PRELID1P3, HIVEP2, CNOT4, RP11-39E3.5
